abdominal 5 dorsal multidendritic neuron ddaD
Drosophila melanogaster, Alliance of Genome Resources curated wild-type expression

Any larval dorsal multidendritic neuron ddaD (FBbt:00002028) that has its soma located in some larval abdominal segment 5 (FBbt:00001752).

Identifier: FBbt:00002415
Parent terms: is a larval abdominal 5 neuron; is a abdominal dorsal multidendritic neuron ddaD

Genes expressed here (1):
- Gr66a (Gustatory receptor 66a): (adult stage, in situ reporter) PMID:19799768
